Organism: Homo sapiens
Source: miEAA, miRTarBase mature

microRNAs (1):
- hsa-miR-374b-5p

microRNA set: PGS1
